sodium:phosphate symporter activity
Xenopus laevis, Gene Ontology annotations

Enables the transfer of a solute or solutes from one side of a membrane to the other according to the reaction: Na+(out) + phosphate(out) = Na+(in) + phosphate(in).

Identifier: GO:0005436
Synonyms: sodium/phosphate symporter activity
Parent terms: is a phosphate transmembrane transporter activity; is a solute:sodium symporter activity
Aspect: molecular function
Evidence codes: IEA electronic annotation; ISS sequence or structural similarity

Genes annotated directly (5):
- slc17a7.S (solute carrier family 17 (vesicular glutamate transporter), member 7 S homeolog): enables, ISS
- slc20a2.L (solute carrier family 20 (phosphate transporter), member 2 L homeolog): enables, ISS
- slc34a2.L (solute carrier family 34 member 2 L homeolog): enables, IEA
- slc34a2.S (solute carrier family 34 member 2 S homeolog): enables, IEA
- slc34a3.L (solute carrier family 34 (type II sodium/phosphate cotransporter), member 3 L homeolog): enables, IEA
